Organism: Rattus norvegicus
Source: Gene Ontology annotations
Aspect: biological process
Further genes annotated only to more specific terms: 324
Evidence codes: IBA biological aspect of ancestor; IEA electronic annotation; ISO sequence orthology; ISS sequence or structural similarity

Genes annotated directly (8):
- Arfip1 (ARF interacting protein 1): acts upstream of or within, ISO
- Dnajc1 (DnaJ heat shock protein family (Hsp40) member C1): involved in, IEA; ISO
- Kcnn4 (potassium calcium-activated channel subfamily N member 4): involved in, IEA
- Krt20 (keratin 20): involved in, ISS; ISO
- Rhbdd3 (rhomboid domain containing 3): acts upstream of or within, ISO
- Rhbdf1 (rhomboid 5 homolog 1): involved in, IBA; ISO
- Rhbdf2 (rhomboid 5 homolog 2): involved in, IBA
- Tnf (tumor necrosis factor): acts upstream of or within, ISO

Genes annotated directly: involved in, ISO (5):
Disp1 Ahi1 P3h1 Ins2 Sirt6

GO term: regulation of protein secretion
Any process that modulates the frequency, rate or extent of the controlled release of a protein from a cell.
Identifier: GO:0050708
Parent terms: is a regulation of protein transport; is a regulation of secretion by cell
Regulates: regulates protein secretion
Child terms with annotated genes: negative regulation of protein secretion (101); positive regulation of protein secretion (186); regulation of insulin secretion (221); regulation of Wnt protein secretion (5); regulation of adiponectin secretion (8); regulation of secretion of lysosomal enzymes (3); regulation of renin secretion into blood stream (6); regulation of pancreatic amylase secretion (3); regulation of pancreatic trypsinogen secretion (1); regulation of matrix metallopeptidase secretion (14)
